Gene list: NCI-H522
Species: Homo sapiens
Database: Harmonizome dataset Klijn et al., Nat. Biotechnol., 2015 Cell Line Gene Expression Profiles
Set type: cell line
Association: gene-cell line associations by differential expression of gene across cell lines
Measurement: gene expression by RNA-seq

High expression (1493):
ARB2A, ZNF514, BCORL1, EIF4E3, ZXDA, KAT2A, BRPF3, FMNL2, MIR2277, ZNF431, ZNF2, ZFAND3, KANSL3, CHST7, RNF187, SOX4, PROCA1, SCNN1D, WDR75, NUP153, HDAC9, GPRASP1, STK38, ZXDB, AGBL2,
PHF3, FOXK2, NFE2L2, SIX5, HEXIM1, FOXP1, TUBG2, LOC401068, PDGFC, CSNK1D, CELF1, STAMBP, E2F3, FGF2, FAM220A, PLEKHG1, SLC6A16, LINC01816, SFMBT1, APBB2, NT5C3B, IPO5P1, RNF8, SCLT1, ZNF76,
LOC100287808, SERTAD2, ACVR2B-AS1, CMTR1, RAPGEF2, ZC3H15, GLI1, SNRNP200, KIF13A, TOB2, TMEM150A, MSH4, PPIL1, PRICKLE1, CAD, SRPK1, SLF1, PWP2, ZNF608, MTCH1, USP9X, RBM20, ATAT1, HP11026, ADM,
NME4, OSBPL10, ENAH, SIRT5, HEXD, PPP1R12A, SMARCA1, TAF6L, TUT4, TIMCC, ZFAND5, LOC100506504, MAGED1, EME2, ZFP64, ARHGEF10, MRPL19, CCDC142, FAM171B, CAP2, COL5A2, TMEM94, MAP2, POLR1A, ZNF391,
CHST14, ZMYM4, STARD7, TUBG1, LOC100507346, DDX5, TBC1D22B, CAND2, GCFC2, PTCH1, MALSU1, NUDT6, FAM156A, VPS13A, LAMB2, ALDH7A1, LOC100129484, EIF5B, MCM3AP, WTIP, RRP1B, ACOT13, LOC100507437, CRPPA, EOLA1-DT,
TIA1, ZMYM3, RTKN, MOV10, LOC100129924, FGD1, GAB2, HYAL2, MCUR1, UBTF, GEMIN2P2, DHX8, NKIRAS2, RNF207, PUM1, C4orf33, SBF2, MRPL30, MRS2, PARD6G, WDR45B, GPRASP3, ZKSCAN8, ERCC3, TRIP12,
OGFOD3, BPHL, CREBBP, FUBP1, NR2F1, KRABD4, ATRX, PHF13, STARD7-AS1, ABHD15, ZSCAN16, TCEAL9, BTBD9, SLC25A29, PSMC3IP, ARMCX5-GPRASP2, BPTF, TRIM37, SRRM2-AS1, ZNF738, CRAMP1, MED14, ADAM11, CIAO1, SKIDA1,
ROCK1, RBM4, TSPYL2, AIRIM, PHF21A, ZNF236, HAP1, SOWAHC, TCF7L1, UBE2D4, PFN4, KANSL1, ARMCX5, BBS12, KDM1B, CSRNP2, ARID5B, GPRASP2, TP53I3, ELK1, ABI2, CCDC17, SYDE2, SLIT2, CCT7,
MRPS5, MLST8, BTBD3, HIP1, SMO, EID3, FAM171A2, PIP4K2B, ZFTA, DUSP3, SEMA3C, MIR3064, FTSJ3, FAM8A1, C1orf216, FGFR1, ZNF675, ANKRD36, EPOP, PTCH2, MIR1915HG, SPINDOC, TUBB2B, LOC100134368, INTS15,
ZNF786, LOC171391, NOL11, PDZD4, LOC100652758, RTCA-AS1, LINC00662, EFTUD2, KIAA0825, BOLA3-DT, RANBP9, KIF28P, TUBD1, TXLNA, CASKIN2, SLC30A4, TNS3, MSL1, TBC1D32, TMSB4X, SSR4P1, RHPN1-AS1, FAM234B, ID3, DECR2,
R3HDM1, AKIRIN1, ATXN7L2, CHD5, NBPF14, MAPK14, SPSB3, CNNM3, MIB1, TRAK1, FBF1, FBXO6, PRELID3A, FAAP100, TRIM11, NME3, C6orf62, PLEKHG2, HTR7P1, MED12, SFR1, VESTAR, VPS13A-AS1, TMCC1, GLO1,
SMC6, PRKCH, FAM131A, OLFM2, ZNF174, UPF3B, PRRT2, INTS2, TET1, C2orf92, FNBP1L, ZNF714, TRIM65, LUZP1, RARB, MMP11, CDK3, HSF2BP, CCNL2, SEMA4C, UBR4, CPT1C, WDR33, CLUL1, USP34,
TRIM45, HSD17B1, TUBB3, ARF2P, PRP4K, ZNF362, MCM3AP-AS1, SAP130, WNT3, MAML2, PCGF2, PCGF3, SOCS7, EXOC7, RCOR1, LOC642852, CROCC, INTU, FAM168B, DFFA, PCYOX1, ATP11C, GRIPAP1, TMTC3, STXBP4,
LINC01521, FAM87B, ABLIM1, SF3B1, MEX3B, SIX1, ALMS1, BAG6, ADAMTS7, NAA40, GTF2I, PLXDC1, MEX3D, P3H4, MED17, MECP2, KPNB1, LIPT1, FBXO11, MRI1, XPO5, IGF1R, ANKMY2, KDM1A, MAST2,
KAT6B, SPRED2, LOC100506922, SLC29A4, DDX3X, CAMSAP2, MTOR, RPSA2, CDK12, ZMYM1, FAM169A, EMC1, NEO1, DBF4B, IWS1, TRIT1, DNAH14, CBARP, PLCD4, RDM1, CENPI, DPY30, SOX12, ZYG11B, MYCL,
LOC100506235, FKBP1B, NODAL, ANO8, MTNAP1, PHKA1, ING5, CLTC, DTNBP1, TTC31, LOC100507501, SNORD103B, LOC646903, CCDC43, BMPR1A, CCS, LOC100129534, ID2-AS1, POLR2J4, CDK13, ZNF713, CCHCR1, CNNM4, FKBP9, SHROOM3,
ITGAV, SOS1, CEP192, DLK2, HTATSF1P2, LOC90784, HEATR6, RILPL1, ZNF708, MEN1, GPATCH8, ZNF638, KDM4A, SRRM1, MCRIP1, USP27X-DT, SLC7A5P2, CEP290, CISD3, B3GAT3, SIRT3, SNF8, DLX2, MACF1, LOC100130691,
PMS2, EIF4G3, CTRL, RRP1, ZNF771, NKAIN1, PPP1R9B, RUFY3, DDX42, RNF2, EMP1, OGFRP1, RERE, TBKBP1, RAB41, DYNC2H1, VPS25, NONO, USP11, COL11A2, CYB5R5, MTA1, MKS1, PARP16, TPT1-AS1,
CROCCP2, RPS6KB1, HUWE1, KPNA6, DCTN1, UBTD2, VMP1, DEPTOR, SMARCD3, SIX4, GLI4, ACTG1, CCDC40, CCDC88A, ZFP69B, NBPF1, TNRC6C, PRKAG2, AMMECR1L, KMT2A, ERCC4, QSER1, ASB16-AS1, VARS1, TPMT,
SLX4, DDX24, ZNF142, OTUD3, MAMSTR, HCFC1R1, TARBP1, ARL4A, TDP2, GLIS2, FKBP5, UBA1, MLX, GPLD1, SLFNL1, NISCH, TYSND1, TJAP1, MAP6D1, CPLANE2, KDM4A-AS1, TTL, SLC25A30, CACNB1, JPT1,
ANKRD23, KCTD2, DCDC2B, TSPAN12, NUCLEOLIN, CPSF2, SPRY1, MYO19, C1orf122, GDPD1, NAB2, PEX6, GATD3, OCRL, BZW2, DNAAF8, PRPSAP1, UBE2O, CNTNAP1, TMSB10, AGPAT1, NACAD, MTAP, LOC100128288, TBX10,
CCDC137, RND2, CABYR, MIIP, CROCCP3, HOXC6, WRNIP1, SEMA3A, ZNF732, RCOR2, SRRM2, MRM1, TMEM44, LRIG2, TM7SF2, USP42, MED13L, HSPA2, PRX, ANKRD39, TMCO6, MOGS, EMC3-AS1, CAMKK2, ANKRD40,
PNPLA6, TUBB2A, TMED4, CEP164, NIPA1, GPR179, REV1, TPTE2P5, SLC35E2B, ELMOD3, IGF2BP1, ANKRD13B, RTL8A, POGK, LINC00630, PHKA2, FER1L5, PFN2, ICMT-DT, CCDC62, KCNN1, NAB1, STRADA, CCDC102A, PRPF40A,
NUP98, TUBB, CCAR1, USP39, SPIRE1, LOC729162, DNASE1L2, SMG8, ANKRD36B, CITED2, ELOA, CEP68, MEX3A, NAT10, HEXIM2, LINC02210, AFG3L2, DHX57, DYNC1H1, RBM15B, EIF4G2, LDB3, SEPTIN10, LATS2, GCNT2,
LTK, LOC100506730, INO80B-WBP1, ZDHHC4, SIN3B, ZBTB40, DCAKD, ARL2-SNX15, CCDC121, IGF2BP3, MRPL35, ZSWIM5, RPP40, LOC100506518, LRP4, RP9P, NUP160, ACACA, MED1, XPO1, CNP, ARID1A, KLHL10, ATXN7L3, MTHFR,
LAG3, PDE3B, COPS7B, EIF2B4, CUL5, C17orf58, HDAC6, NBPF11, LUC7L, FAM89B, MED24, KCND1, ASIC3, NUDT16L1, PRR14L, SPATA31H1, MRAS, NAXE, ARL9, TBL1X, DEK, C20orf96, ENGASE, ADGRA3, CAPRIN1,
THAP3, ZNF3, PLPPR3, MIR5047, BRD2, C2CD3, FBXO10, SMCHD1, ZNF512B, SNORD103A, TNRC18, LYG2, NMRAL1, FAM199X, HEBP1, DHRS11, TLK2, FTCD, CCNJ, SLC5A3, KLHL11, ZNF775, TRIM17, SLC25A15, PYGM,
TWSG1, POMK, ZNF513, SLC66A1, SLC16A1, KLHL15, PAFAH1B3, ASNSD1, ZNF589, ZBTB8A, DIXDC1, GFOD3P, ZSCAN9, ADM5, FN3K, OSBPL1A, ACOX1, SRSF2, SNRNP40, FANCE, C6orf89, TMEM127, CACNB3, PTRH2, SAXO6,
GPR153, LRRC37A2, TXNL4A, KCTD7, FOXN3-AS1, SCAF4, DDX52, ABCB7, TAF6, RING1, NLGN3, IQCC, ASRGL1, EFR3B, PIP5K1A, MGA, FAHD2A, RAB11FIP3, ZNF280C, GJC1, CASP9, PANX1, C1orf35, ERICH6, CDR2L,
SEMA6C, RIBC1, NOL7, PPIG, MID1, POLG2, CLCN5, FBXO17, MED13, PARD6G-AS1, TTLL3, APPBP2, HDAC8, MED19, EXO5, PHLPP2, GSTA4, BEX3, LOC100505942, YEATS2, LRP4-AS1, NKAP, ACLY, COA5, WBP1,
ZC3H12B, FAHD2B, TMEM266, RECQL5, PRR19, RBM14-RBM4, MOB1A, NFIB, TBX1, IPO7, TLCD5, FLYWCH2, FKBP10, TAF11, ABCF1, KIF4A, HP1BP3, RAVER2, GTF3C1, ZP3, GSPT2, AMZ2P1, PRRC2C, AGO3, AHSA2P,
SLC16A14, CRHR1, KLHL27, CDK11B, POM121C, RSPO1, TAF15, KPTN, MBLAC1, HSP90AB1, PAIP2B, TIGD3, ARHGAP9, NBR2, GGA3, SF1, TSNAXIP1, STAT5B, LGALSL, LOC284837, TRIM68, CACHD1, SLC25A33, TMT1B, GIGYF2,
NCDN, OFD1, NPLOC4, PSME3, TRIM39, TEN1-CDK3, RCOR3, TSC2, COQ8B, ATIC, PHF6, C21orf58, SMARCE1, ZFHX2, PRMT9, SNX15, SWAP70, LOC399900, NPIPB3, ZNF217, SLC38A12, RUSC1, GPR161, NFYC, LMAN2L,
PRKAR2A-AS1, MYADML2, MIR762, CCDC183-AS1, EIF3C, TIGD5, STK36, TRPS1, MTMR4, BEND3, KLHL21, HEMK2, ADSS1, ALMS1P1, TBX21, PIM1, IAH1, MT-TC, MATN1-AS1, MARCKSL1, FBXW9, PLXNA3, S1PR5, ALDH5A1, FBXO9,
LY6G5B, ZACN, CTPS2, AGO1, SEMA4F, SYNRG, MAPT, FBXO42, REEP2, PTPN2, LOC100507634, SPAG16, ANKRD34A, YWHAG, NINL, LOC100130027, RIMKLB, TRIM39-RPP21, PGP, SUPT20H, KIF1B, ARHGAP32, RPUSD4, C4orf36, FAM219B,
WDR77, RNF216P1, MT-TY, ICA1L, ZCCHC3, AP4M1, CBL, RSF1, TLCD1, PPP1R10, PRICKLE4, VASH1, AP2B1, ZNF605, AKR7A2, MARCKS, SPAST, TNNC1, TBCD, NXF1, LOC100507373, IGF2BP2, RALBP1, SLFNL1-AS1, ZNF195,
CLSPN, ZNF483, PDE4A, ZNF746, B4GALNT1, C2orf68, DDB1, MIR621, LDB1, SLC35F2, KIF18B, SSPOP, PLCG1, SP4, TBC1D24, ROGDI, TFDP2, ZBED8L, JMJD4, MDGA1, UTP18, NLE1, ZNF318, TET3, TAF10,
DYRK1A, SNHG16, USP27X, GPC2, PTPMT1, POTEF, ATP9A, BTBD7, PRRC2A, ACOT7, KLHL12, IZUMO4, NADK, MGARP, LASP1NB, RAB34, MACROH2A2, ACACB, NRDE2, EIF5, LOC643072, ASB16, LOC730098, METTL23, KLLN,
MEX3C, PHKG1, MAP7D3, FAM50A, SNAP47, ARMC8, PPP1R21, LUC7L3, TRRAP, RBFA, CC2D1B, NOTCH4, DBN1, FAM86EP, NFRKB, RXRB, NCAPH, MIR4737, HDLBP, FXR1, RAP2C, HMGN2P46, GLMN, NSUN5P1, MYL12B,
CFL1P1, RRAGB, LYRM4, TYMSOS, METTL8, SELENOH, CCDC106, NASP, HCCS, PPP1R3F, POLR2D, GNG13, KLHL7, KIF9-AS1, MIR555, CCDC78, SLC6A8, ZNF532, BTRC, APEX2, ARL2, LOC100287837, NIT1, ZNF681, SBK1,
INPP4A, ZNF436, CASD1, CSDE1, HAPSTR1, MIF4GD, EXOC6B, ENTREP3, ZNF442, FSCN2, LOC284600, CEP70, CDK16, PSMD3, IVNS1ABP, ZNF335, UFSP1, RANBP2, ARMC7, HCFC1, FGF7P3, PCAT6, URGCP, TCEAL4, TGIF2,
TTC3, IL11RA, TIAM2, FAM168A, CNTLN, RASL10B, AMZ2, TRIM27, ZBTB9, ZBTB17, CDKAL1, ARHGEF11, GAL3ST4, DCAF17, STARD3, NFAT5, FKRP, ZNF821, DENND5A, DDHD2, LOC100130093, FOXD2, ATG4B, MAP7D1, ADGRL1,
IFTAP, ELOA-AS1, UCN, IGDCC4, MRPS6, KANSL1-AS1, CDC7, TRMT1L, CHKB-DT, STRIP1, ATP6V0A1, CACNA2D2, LANCL2, XPR1, ABHD8, BMPR2, TMEM131, FLVCR1-DT, LRCH3, MGC27345, CIRBP-AS1, NSUN5P2, FBXO44, TBC1D25, TMEM182,
ANKRD36C, USP32, RABL2A, ERBB2, NDUFS5, FAM184A, TNPO1, BAIAP2-DT, LINC00339, MAT2A, IFT140, CDC14A, CACNB4, DOCK7, CIZ1, NAT9, PRRC2B, NPHP3-AS1, FAM222B, ZNF621, SV2A, BBLN, PYGO2, ATM, JPH3,
CLASP1, PHKA2-AS1, ZNF341, ZSWIM9, PIK3R3, THOC6, RHBDL1, INTS6L, KLHL22, SPTBN2, CCDC183, CHST6, PDXK, CARNS1, GNB1, PEX14, ZNF674, LOC100131347, ZNF91, AOC2, RP9, SLC11A1, PCBP1, PIAS2, SEPT5-GP1BB,
ID2, PNO1, ZNF239, CCDC126, SIRAL1, GOLGA8B, CPT1A, MATN1, PPP4R3A, ZNF74, CCNT2, RAB2B, NPEPPS, VPS8, XXYLT1, NARF, SNORA9, SPATC1L, RDX, OGG1, MYOM1, FAAP20, HGSNAT, SLC35E2A, TLCD3B,
THAP8, TIMM8A, FLVCR1, APOE, NANOS1, E4F1, PRDM15, ZNF579, SRCIN1, UNK, HS1BP3, JAM3, FBXO24, SERTAD1, MRPS17, CHD8, EVL, ATP6V1E2, PTP4A1, NUP188, DLGAP3, LOC100505564, USP25, HSPA1B, ARID1B,
CSNK2B, S100PBP, LHB, MSH6, SENP5, KCTD13, DOCK1, LIMS2, SEPTIN5, ZFP69, TGIF1, CASC3, HEATR1, BAG4, BICRA, ZSCAN21, STARD3NL, TIRAP, FAM86C2P, MARK2, DCTN1-AS1, L3MBTL1, EZH1, MIR4728, TECPR2,
BAZ1B, FAM228B, ZNF449, SH3PXD2B, PHB1, ZNF329, SLC25A17, ZNF397, PDCD4-AS1, ZNF833P, GRB2, ANKS3, CBX1, ADGRB2, YPEL1, WWC2, BRSK2, SPEN-AS1, PSEN2, LRRC8B, AS3MT, BCL9, PEX39, GPT, TSEN54,
ADAM32, AQP11, TRNAU1AP, BTN2A1, EHMT1, BORCS7-ASMT, IRF2BP2, CDK11A, MRTFB, CCDC74A, UBE2Z, CEBPD, PABPC1L, PHF14, ZNF846, ENOSF1, ANXA1, DVL3, RNFT1, URB1, ZFYVE9, LOC440028, EFCAB13, OPRL1, TCEANC2,
LRRC47, RPS15, BTG3, LOC100134822, SANBR, FAM227A, OSBPL6, COA3, JADE3, SPTAN1, KCMF1, PRKCI, EEF2KMT, THAP4, LOC100505620, LOC100630918, LSM14B, EVI5, RIPK1, DQX1, GOLGA8A, NUP85, VMA21, MTR, AASDHPPT,
POLI, C2orf42, HSD17B14, SIKE1, SUOX, PRICKLE3, ZNF177, ARL13A, TMEM177, WDR13, ALKBH4, AMBRA1, MTA2, DNAJC28, LINC00342, CEP78, ZNF260, BRD4, PLPP5, PBDC1, WRAP73, NPIPB5, GIT1, TBC1D7, ZKSCAN2,
ZNF830, DACT3, PPME1, LOC286367, LOC100287497, DPF2, RAD54L2, STOX1, ARNT, SNORD94, CYBC1, SAMD1, WDCP, NOTCH2, DONSON, BRIP1, TYMS, MSTO2P, TEAD4, SPEN, IP6K2, SMIM45, SLC11A2, KCNIP2-AS1, C1QTNF12,
PCNT, SPDYE1, ZNRF2P1, CAVIN4, LOC100652972, SKIC2, LAGE3, PSMD6-AS2, TIMM21, ANP32A-IT1, GNL2, BDP1, TEX14, CDC27, HSPA1A, ZBTB32, ABCC10, TRAPPC10, INTS3, TMEM216, TMEM150C, TADA2A, PAXBP1, CDAN1, IPO13,
ZNF234, RPL11, UBE2Q2P1, SOCS2, SSC4D, ZFP30, PTPN21, TMEM240, BIRC5, NBPF3, ZNF500, DUSP14, THOC1, SPTBN4, SLC16A8, GATAD1, SLC25A12, KIAA1328, IFT27, HNRNPR, ACTR3B, DNAJC16, MSL2, SLC35B2, EMSY,
VPS9D1, DENND10P1, HDIP1, FAM117B, DOC2A, BTN2A3P, HLCS, SMG1P3, ABCC1, TMEM38A, HSPA1L, TMEM132A, CXADR, RBBP4, RSPH9, ATP13A2, QTGAL, CHKB, TXNDC9, AGAP2, TRERF1, DSCC1, ZNF517, LOC100507419, MFN2,
SLC35D4, WDR24, RBM34, MIR3934, INPPL1, CCNK, RPS4X, LOC728975, PKD1, CCT6A, CCDC167, SCARNA27, DEXI, CCNE1, QRICH2, MAML1, BCL7C, JARID2, TTC28, HYKK, NEURL2, SNRNP27, FAHD2CP, IRF2BPL, PDCD11,
TMEM217, DENND2C, CHTF18, SLC66A2, ZNF610, FNBP4, SETD3, LZTS2, U2AF2, NLRX1, HCN3, LOC100506476, SAYSD1, YIPF6, UBE4B, CRACD, KIDINS220, UXS1, UQCC6, DHX30, NBPF12, LOC100130357, CLCN2, LOC401320, KCTD21-AS1,
ASH1L, CITED1, ZNF691, CDH26, RRAGC, ZPR1, PAXIP1, UTRN, ZNF699, APLP1, FAXC, CHAF1B, IFNGR2, SEC24B-AS1, MGRN1, ARL10, CEP104, NPIPB4, CHRNA5, PHLPP1, SNORA57, ZBED3-AS1, CRTC1, RBFOX3, MIEN1,
CHRNA3, RPL23, DDI2, CATIP, MORN1, KDM3A, EHMT2, NRAS, ARHGAP39, SEC31B, RPEL1, GUCY2C, LINC01126, GPR137C, LYSET, NME1, PRPS2, NEMP1

Low expression (137):
- STK17B (serine/threonine kinase 17b)
- PPP3CA-DT (PPP3CA divergent transcript)
- PPP3CA (protein phosphatase 3 catalytic subunit alpha)
- SNHG11 (small nucleolar RNA host gene 11)
- RAB2A (RAB2A, member RAS oncogene family)
- COPS5 (COP9 signalosome subunit 5)
- ELOC (elongin C)
- LOC100505991
- POLR2K (RNA polymerase II, I and III subunit K)
- MTDH (metadherin)
- NCOA4 (nuclear receptor coactivator 4)
- XRCC4 (X-ray repair cross complementing 4)
- CD47 (CD47 molecule)
- TMEM70 (transmembrane protein 70)
- RNASEK (ribonuclease K)
- FGGY (FGGY carbohydrate kinase domain containing)
- YWHAZ (tyrosine 3-monooxygenase/tryptophan 5-monooxygenase activation protein zeta)
- EMC2 (ER membrane protein complex subunit 2)
- AZIN1 (antizyme inhibitor 1)
- PDLIM5 (PDZ and LIM domain 5)
- SMARCA2 (SWI/SNF related BAF chromatin remodeling complex subunit ATPase 2)
- ATP6V1H (ATPase H+ transporting V1 subunit H)
- OTUD6B-AS1 (OTUD6B antisense RNA 1)
- ZNF706 (zinc finger protein 706)
- MED31 (mediator complex subunit 31)
- PCMTD1 (protein-L-isoaspartate (D-aspartate) O-methyltransferase domain containing 1)
- FAM13A (family with sequence similarity 13 member A)
- LOC100270804
- TIGD2 (tigger transposable element derived 2)
- EBAG9 (estrogen receptor binding site associated antigen 9)
- WDR37 (WD repeat domain 37)
- INTS6 (integrator complex subunit 6)
- TM9SF2 (transmembrane 9 superfamily member 2)
- SPA17 (sperm autoantigenic protein 17)
- CLVS1 (clavesin 1)
- SARAF (store-operated calcium entry associated regulatory factor)
- DUSP10 (dual specificity phosphatase 10)
- MIR3655 (microRNA 3655)
- USP40 (ubiquitin specific peptidase 40)
- PLCXD2 (phosphatidylinositol specific phospholipase C X domain containing 2)
- GABARAP (GABA type A receptor-associated protein)
- TRAM1 (translocation associated membrane protein 1)
- LOC100129104
- GCSAM (germinal center associated signaling and motility)
- TMLHE (trimethyllysine hydroxylase, epsilon)
- PABPC1 (poly(A) binding protein cytoplasmic 1)
- NEK11 (NIMA related kinase 11)
- STARD4 (StAR related lipid transfer domain containing 4)
- LOC100293044
- TCAF1 (TRPM8 channel associated factor 1)
- FAM13A-AS1 (FAM13A antisense RNA 1)
- RAP1GDS1 (Rap1 GTPase-GDP dissociation stimulator 1)
- SAT2 (spermidine/spermine N1-acetyltransferase family member 2)
- MAST4 (microtubule associated serine/threonine kinase family member 4)
- SLC25A32 (solute carrier family 25 member 32)
- LOC100294033
- ARFGEF1 (ARF guanine nucleotide exchange factor 1)
- VCPIP1 (valosin containing protein interacting protein 1)
- SIAE (sialic acid acetylesterase)
- ITPRID2 (ITPR interacting domain containing 2)
- SHMT2 (serine hydroxymethyltransferase 2)
- RNASEK-C17orf49 (RNASEK-C17orf49 readthrough)
- MSH3 (mutS homolog 3)
- RMDN1 (regulator of microtubule dynamics 1)
- TIFA (TRAF interacting protein with forkhead associated domain)
- GTF2H3 (general transcription factor IIH subunit 3)
- C8orf44 (chromosome 8 putative open reading frame 44)
- SERINC3 (serine incorporator 3)
- ZNF619 (zinc finger protein 619)
- KLHDC10 (kelch domain containing 10)
- KIF13B (kinesin family member 13B)
- C3orf52 (chromosome 3 open reading frame 52)
- C11orf65 (chromosome 11 open reading frame 65)
- MIR4639 (microRNA 4639)
- PSENEN (presenilin enhancer, gamma-secretase subunit)
- PCTP (phosphatidylcholine transfer protein)
- LMBRD1 (LMBR1 domain containing 1)
- FUCA2 (alpha-L-fucosidase 2)
- NDUFAF6 (NADH:ubiquinone oxidoreductase complex assembly factor 6)
- SNHG29 (small nucleolar RNA host gene 29)
- YWHAB (tyrosine 3-monooxygenase/tryptophan 5-monooxygenase activation protein beta)
- TIPARP (TCDD inducible poly(ADP-ribose) polymerase)
- LOC100506551 (uncharacterized LOC100506551)
- SDCBP2 (syndecan binding protein 2)
- MEIS1 (Meis homeobox 1)
- BPNT2 (3'(2'), 5'-bisphosphate nucleotidase 2)
- C9orf152 (chromosome 9 open reading frame 152)
- ABHD4 (abhydrolase domain containing 4, N-acyl phospholipase B)
- ARMCX3-AS1 (ARMCX3 antisense RNA 1)
- ECT2L (epithelial cell transforming 2 like)
- FAM107B (family with sequence similarity 107 member B)
- MGST2 (microsomal glutathione S-transferase 2)
- PKM (pyruvate kinase M1/2)
- PIP4P2 (phosphatidylinositol-4,5-bisphosphate 4-phosphatase 2)
- MICAL2 (microtubule associated monooxygenase, calponin and LIM domain containing 2)
- FBXO8 (F-box protein 8)
- TSFM (Ts translation elongation factor, mitochondrial)
- ARHGAP18 (Rho GTPase activating protein 18)
- SLC25A46 (solute carrier family 25 member 46)
- AKAP10 (A-kinase anchoring protein 10)
- CRADD (CARD and death domain containing adaptor protein)
- UQCRB (ubiquinol-cytochrome c reductase binding protein)
- ATXN1 (ataxin 1)
- MINDY3 (MINDY lysine 48 deubiquitinase 3)
- CAMK2D (calcium/calmodulin dependent protein kinase II delta)
- LACC1 (laccase domain multifunctional purine nucleosidase 1)
- FBXW8 (F-box and WD repeat domain containing 8)
- RNF167 (ring finger protein 167)
- H3C4 (H3 clustered histone 4)
- ARMCX6 (armadillo repeat containing X-linked 6)
- TCEAL8 (transcription elongation factor A like 8)
- MYLIP (myosin regulatory light chain interacting protein)
- INPP5K (inositol polyphosphate-5-phosphatase K)
- TERF1 (telomeric repeat binding factor 1)
- PSD3 (pleckstrin and Sec7 domain containing 3)
- SUGT1 (SGT1 assembly cochaperone of MIS12 kinetochore complex)
- DCTN6 (dynactin subunit 6)
- GLMP (glycosylated lysosomal membrane protein)
- CSTF2T (cleavage stimulation factor subunit 2 tau variant)
- SLU7 (spliceosome associated SLU7)
- LYPLA1 (lysophospholipase 1)
- CPEB2 (cytoplasmic polyadenylation element binding protein 2)
- CDC16 (cell division cycle 16)
- LEKR1 (leucine, glutamate and lysine rich 1)
- ASAH1 (N-acylsphingosine amidohydrolase 1)
- PABPC3 (poly(A) binding protein cytoplasmic 3)
- MRPS28 (mitochondrial ribosomal protein S28)
- BTG1 (BTG anti-proliferation factor 1)
- ERP44 (endoplasmic reticulum protein 44)
- MIR639 (microRNA 639)
- MAP3K5 (mitogen-activated protein kinase kinase kinase 5)
- OTUD6B (OTU deubiquitinase 6B)
- PAM (peptidylglycine alpha-amidating monooxygenase)
- DHRS7B (dehydrogenase/reductase 7B)
- ATG3 (autophagy related 3)
- SYNE1 (spectrin repeat containing nuclear envelope protein 1)
- AP3S2 (adaptor related protein complex 3 subunit sigma 2)
